# positive regulation of exosomal secretion

Organism: Homo sapiens
Source: Harmonizome dataset GO Biological Process Annotations 2023
Set type: biological process
Association: gene-biological process associations from curated gene annotations
Measurement: association by literature curation

Any process that activates or increases the frequency, rate or extent of exosomal secretion. (Gene Ontology, GO_1903543)

Genes (15):
ATP13A2 CHMP2A HGS IFNG PDCD6IP RAB7A SDC1 SDC4 SDCBP SMPD3 SNF8 STAM TSG101 VPS4A VPS4B

Link: http://amigo.geneontology.org/amigo/term/GO_1903543
